Organism: Drosophila melanogaster
Source: Alliance of Genome Resources curated wild-type expression

Genes expressed here (1):
- NPF (neuropeptide F): (adult stage, in situ reporter) PMID:34934925

Structure: dorsal anterior lateral 2 neuron of the protocerebrum
One of the neurons of the dorsal anterior lateral group of the protocerebrum (Xia et al., 2005). It project its axon to the dendritic fields of the PPL1 dopaminergic neurons (Feng et al., 2021). In particular, NPF signaling from this neuron induces post-synaptic responses in PPL1-alpha2alpha'2. It is involved in long-term memory consolidation and retrieval.
Identifier: FBbt:00059206
Synonyms: DAL2 neuron
Parent terms: is a adult NPF neuron; is a neuron of the dorsal anterior lateral group of the protocerebrum
